Organism: Homo sapiens
Source: Enrichr library PFOCR Pathways 2023
Set type: genes read from a pathway figure of a published paper
Resource: https://pfocr.wikipathways.org/

Genes (16):
- BMI1 (BMI1 proto-oncogene, polycomb ring finger)
- DNMT1 (DNA methyltransferase 1)
- EED (embryonic ectoderm development)
- EZH2 (enhancer of zeste 2 polycomb repressive complex 2 subunit)
- KDM1A (lysine demethylase 1A)
- KMT2E (lysine methyltransferase 2E (inactive))
- ME2 (malic enzyme 2)
- ME3 (malic enzyme 3)
- NEK2 (NIMA related kinase 2)
- PRC1 (protein regulator of cytokinesis 1)
- REST (RE1 silencing transcription factor)
- RING1 (ring finger protein 1)
- STAT3 (signal transducer and activator of transcription 3)
- SUZ12 (SUZ12 polycomb repressive complex 2 subunit)
- TET3 (tet methylcytosine dioxygenase 3)
- TRIM24 (tripartite motif containing 24)

Gene set: PMC7738619 F1
Study: PMC7738619
